GO term: isocitrate lyase activity
Species: Schizosaccharomyces pombe
Database: Gene Ontology annotations
Description: Catalysis of the reaction: isocitrate = glyoxylate + succinate.
Identifier: GO:0004451
Parent terms: is a oxo-acid-lyase activity
Aspect: molecular function
Evidence codes: IBA biological aspect of ancestor; IEA electronic annotation

Genes annotated directly (1):
- icl1 (isocitrate lyase): enables, IEA; IBA
